Set: chr3q12
Species: Homo sapiens
Database: MSigDB 2026.2.Hs, positional gene sets
Description: Ensembl 116 genes in cytogenetic band chr3q12
Exact source: Ensembl 116 human gene annotation on the GRCh38.p14 reference chromosomes only.

Members (56):
ENSG00000295040, TOMM70, RPL32P7, FILIP1L, ARHGEF28P1, NIT2, RNU6-1263P, ST3GAL6, RPL24, ST3GAL6-AS1, PCNP, RNU6-865P, TFG, SENP7, CDC50CP, RPL19P7, RNU6-1256P, ACTG1P13, ABRAXAS1P1, U7, IMPG2, ARB2BP, VTI1BP1, NFKBIZ, PDLIM1P4,
ABI3BP, ACTR3P3, COL8A1, BTF3P16, PDCL3P4, LINC00973, TRMT10C, RNU6-26P, CMSS1, CEP97, WWP1P1, TBC1D23, RNY1P12, NXPE3, RDUR, ZPLD1, RPS18P5, RNU6-461P, ENSG00000293268, ADGRG7, ZBTB11-AS1, GMFBP1, DCBLD2, MIR3921, ZBTB11,
TMEM45A, TIMCCP2, ENSG00000307157, ZNF90P1, LNP1, DUSP12P1
